Organism: Homo sapiens
Source: Harmonizome dataset PFOCR Pathway Figure Associations 2024
Set type: pathway
Association: protein-pathway associations extracted from figures in published literature
Measurement: association by literature curation

Genes (9):
IRS1, IRS2, CTNNB1, IGF1, EIF4E, RHEB, MTOR, MYC, TSC1

Gene list: PMC2646065__F8
Proposed model involving GSK-3 inhibition and the mTOR pathway to stimulate human Beta-cell growth and proliferation (Pathway Figure Optical Character Recognition, )
Study: PMC2646065
Link: https://pfocr.wikipathways.org/figures/PMC2646065__F8.html
